GOBP_PHOTORECEPTOR_CELL_OUTER_SEGMENT_ORGANIZATION
Homo sapiens, MSigDB 2026.2.Hs, GO biological process

photoreceptor cell outer segment organization

Exact source: GO:0035845

Members (7):
- AHI1 (Abelson helper integration site 1)
- CDHR1 (cadherin related family member 1)
- MFSD2A (MFSD2 lysolipid transporter A, lysophospholipid)
- PCARE (photoreceptor cilium actin regulator)
- RP1 (RP1 axonemal microtubule associated)
- RP1L1 (RP1 like 1)
- TOPORS (TOP1 binding arginine/serine rich protein, E3 ubiquitin ligase)
